# mitocytosis

Organism: Canis lupus familiaris
Source: Gene Ontology annotations
Aspect: biological process
Evidence codes: IBA biological aspect of ancestor; IEA electronic annotation

A migrasome-mediated selective removal of damaged mitochondria process that maintains mitochondrion homeostasis in migrating cells.

Genes annotated directly (1):
- EPCIP (exosomal polycystin 1 interacting protein): involved in, IBA; IEA

Identifier: GO:0160040
Parent terms: is a mitochondrion distribution; is a establishment of mitochondrion localization; is a migracytosis
